Conus amadis: curated Gene Ontology annotations
Source: UniProt-GOA
Evidence codes: EXP inferred from experiment

extracellular region (cellular component, GO:0005576)
- A0A3G3C7V7 (Mu-conotoxin-like Am3.3): located in, EXP PMID:30593932
- A0A3G3C7T5 (Mu-conotoxin-like Am3.1): located in, EXP PMID:30593932
- A0A346CED7 (Conotoxin Am6.8): located in, EXP PMID:29947227
- A0A3G3C7U4 (Alpha-conotoxine-like Am1.4): located in, EXP PMID:30593932
- A0A2L2P6T9 (Omega-conotoxin-like Am6.2): located in, EXP PMID:30593932
- A0A3G3C7V0 (Alpha-conotoxine-like Am1.3): located in, EXP PMID:30593932
- P0DUU3 (Conotoxin Ama1251): located in, EXP PMID:31203793
- A0A3G3C7W0 (Conotoxin Am6.7): located in, EXP PMID:30593932
- P60179 (Delta-conotoxin Am2766): located in, EXP PMID:14550575
- A0A3G3C7S0 (Alpha-conotoxine-like Am1.5): located in, EXP PMID:30593932
- P0DUU2 (Conotoxin Ama1309): located in, EXP PMID:31203793
- A0A3G3C7U7 (Omega-conotoxin-like Am6.5): located in, EXP PMID:30593932
- P0DUU1 (Conotoxin Am1099): located in, EXP PMID:31203793
- A0A3G3C7V6 (Gamma-conotoxin-like Am6.6): located in, EXP PMID:30593932
- A0A3G3C7T2 (Conotoxin Am14.1): located in, EXP PMID:30593932
- A0A3G3C7U1 (Alpha-conotoxin-like Am1.6): located in, EXP PMID:30593932
- A0A3G3C7U2 (Mu-onotoxin-like Am3.2): located in, EXP PMID:30593932
- A0A3G3C7T9 (Conotoxin Am6.4): located in, EXP PMID:30593932
- P0C248 (Contryphan-Am): located in, EXP PMID:16387709; located in, EXP PMID:17902199; located in, EXP PMID:16945451
- A0A3G3C7U9 (Mu-conotoxin-like Am3.4): located in, EXP PMID:31203793; located in, EXP PMID:30593932
- A0A3G3C7S9 (Alpha-conotoxine-like Am1.2): located in, EXP PMID:30593932
- A0A2L2P6T1 (Conotoxin Am6.1): located in, EXP PMID:29447903
- A0A3G3C7S2 (Conotoxin Am1.1): located in, EXP PMID:30593932
- A0A3G3C7R5 (Conotoxin Am5.1): located in, EXP PMID:30593932
- P0DUU4 (Conotoxin Ama1245): located in, EXP PMID:31203793
- A0A3G3C7S6 (Conotoxin Am6.3): located in, EXP PMID:30593932
